# infantile onset multisystem autoimmune disease 1

Organism: Rattus norvegicus
Source: Rat Genome Database disease ontology annotations
Evidence codes: ISO sequence orthology

An infantile onset multisystem autoimmune disease characterized by early childhood onset of a spectrum of autoimmune disorders affecting multiple organs that has material basis in heterozygous gain of function mutation in the STAT3 gene on chromosome 17q21.

Genes annotated directly (1):
- Stat3 (signal transducer and activator of transcription 3): ISO from OMIM; ISO from ClinVar PMID:17676033

Identifier: DOID:0061160
Synonyms: ADMIO1; STAT3-related early-onset multisystem autoimmune disease
Parent terms: is a autosomal dominant disease; is a infantile onset multisystem autoimmune disease
